Organism: Escherichia coli K-12 MG1655
Source: iModulonDB, dataset modulome
Method: independent component analysis of an RNA expression compendium
Expression variance explained: 1.18%

Member genes:
- cspH (b0989): CspA family protein CspH [Transcription]
- cspG (b0990): cold shock protein CspG [Transcription]
- ymcE (b0991): protein YmcE [Function unknown]
- ynaE (b1375): Rac prophage; uncharacterized protein YnaE [Transcription]
- cspI (b1552): Qin prophage; cold shock protein CspI [Transcription]
- cspB (b1557): Qin prophage; cold shock-like protein CspB [Transcription]
- cspF (b1558): Qin prophage; cold shock protein CspF [Transcription]
- lpxP (b2378): palmitoleoyl acyltransferase [Cell wall/membrane/envelope biogenesis]
- cspA (b3556): cold shock protein CspA [Transcription]
- ymcF (b4723): protein YmcF
- ynfQ (b4724): Qin prophage; protein YnfQ
- ynaM (b4744): Rac prophage; protein YnaM

iModulon: Cold Shock iModulon
Function: Cold shock proteins
Category: Temperature Shock
